Gene list: Superior vestibular nucleus
Species: Mus musculus (genes given as human orthologs)
Database: Harmonizome dataset Allen Brain Atlas Adult Mouse Brain Tissue Gene Expression Profiles
Description: The one of the four vestibular nuclei on each side of the medulla oblongata that is situated dorsal to the lateral vestibular nucleus at the junction of the floor and lateral wall of the fourth ventricle and that sends ascending fibers to the oculomotor and trochlear nuclei in the cerebrum on the same side of the brain. (BRENDA Tissue and Enzyme Source Ontology, BTO_0004372)
Set type: tissue
Association: gene-tissue associations by differential expression of gene across tissues
Measurement: gene expression by in situ hybridization

High expression (498):
GMPPB, SESN2, ZNF449, TIMM10, RNF34, MAOA, ZCCHC2, UPP2, SLC37A4, CBFB, CRYGN, TSPAN12, SSBP1, PRMT9, FITM2, CCDC14, WTAP, APOL2, RPGRIP1L, ATP5PO, NAXE, TIMM8A, NOP14, S100A13, SLC36A1,
GIP, FGD1, MUC5B, SEM1, MRPL34, PLAA, LRRC26, CTCF, LARP4, C9orf72, MYO6, BTBD2, ALKBH6, LYRM1, RRN3, TCHP, RADX, ZNF367, PIDD1, KLF14, RWDD1, RHBDD3, PHF1, CDX4, KANSL3,
WDFY2, TMEM102, PTH, SMCO2, HIBCH, ELAVL2, AP4E1, NAP1L4, SCAMP5, MRPL16, FUT9, ING3, C5orf15, CHCHD7, HCCS, RNF223, LPCAT2, TRADD, ITGB1BP2, FSD1, ATXN10, IKBIP, RNF19A, APOBEC2, CYGB,
SLC6A2, LGMN, SLC39A7, RPS18, PABPC1L, LOC101928991, ZIK1, LRRC3C, SENP5, WDR59, POLH, HSPBAP1, ESRRG, ZDHHC3, TXNL4A, ASB10, DPYSL3, CHPF, GPX4, HADHB, GOLIM4, OVCH2, ACP1, MUTYH, PCYOX1L,
SS18L2, KATNIP, UBE2U, NME1, OSTF1, ANO10, FCHSD2, POM121L2, ESRP2, CYREN, HCFC1R1, SMAD6, FGF18, ADIPOR1, CDV3, GANC, PAIP2, COQ10A, PPA1, MPC1, NOG, PPP3CC, ITGAX, ZFP30, SMIM19,
CLIC3, RBAK, METAP1, MARK1, EXOC2, LRRC24, TNKS, TENT4A, AHCYL2, ALG14, RECQL, RMP64, KLK14, COMMD9, CEP295, PHKG2, KLK10, CIAPIN1, APLN, LYPD4, ZNF146, FNDC5, TMEM135, SEC14L4, SALL4,
CERS1, SPATA21, XKR6, FMC1, CFAP70, TDP2, REL, TXNRD1, CFL2, GZMH, LIPF, HAS1, NECAP1, IDI1, ST8SIA1, WDR44, PCDH9, SQSTM1, SMAD7, NICN1, ZNF689, AKTIP, ZDHHC1, SLC38A5, GTF2B,
TMEM86B, OGDH, PDRG1, SLC29A2, RUVBL2, SLC7A6, TIMM9, DBH, TIMM21, TEX26, MRE11, COX17, PJVK, MYCT1, TMEM151B, ITGA9, CFAP107, RP1, RCBTB1, CACYBP, CAD, SCRT2, PTK6, NFATC2, SMAD9,
RRAGB, CC2D1B, RSL1D1, LAMTOR3, TTC23, TRIM14, ARB2A, RERE, CNDP2, ARMCX2, ITGA2, INSR, RIOX1, AP5S1, ZFP62, BCHE, SCO1, SYT3, DCAF15, DDX51, SCGB3A1, NDUFB4, TMCO6, CHPF2, SAP30L,
CASP14, RPAIN, KCNRG, TMEM185A, SIAE, NFAT5, SAR1B, PARD6A, NSD2, NALCN, SELE, GDPD1, GPAT4, TTC33, CPEB3, FAM78A, TRIM72, DIAPH1, RPS4Y1, NR1H2, CKLF, DIP2A, SLC30A9, NT5C3B, TRNP1,
WWOX, SAT1, KLHL6, MON1A, TNK2, PITRM1, PRR14L, CTSW, FOXF1, SKA2, SMIM14, ARHGEF11, EGFLAM, FMO3, ABCC10, MARF1, DEXI, RNF113A, RPF1, NOM1, ADAMTS3, PDE12, ARMC6, KIFC3, CCDC126,
RABEP1, HSPE1, WDTC1, DGAT1, ALG1, UBTD1, TEX56P, KRT34, MRPL10, COPRS, NDUFA8, CD70, PTPN21, MAGEA11, UBR1, COXFA4L2, PDCD2, LONP1, MAP1LC3A, ARL6IP6, DMGDH, TAF6L, LGALS2, KCNJ11, ECHS1,
ORC1, ARFGEF1, SMC1A, RLIM, PPIG, DAB2, NDUFB6, LBH, PLAU, NCF1, ATP11A, MSANTD3, ELOVL5, PRDX5, KCTD8, NABP1, ADPRH, ZCRB1, VPS33B, ITSN2, SFTPC, SUDS3, ACAT2, INHBB, C5orf63,
UBQLN4, OGDHL, CLPB, TMEM126B, NIPBL, ATP6V1G3, MRM3, ESRRB, CUEDC2, ZNF787, SIX6, FIRRM, CMC1, PNPT1, RASSF4, MIEN1, DNPEP, STK24, NIF3L1, CAPZB, DDX21, EEF1AKMT2, HAS3, EDN1, GAL3ST1,
CDR2L, S100A14, CHCHD2, ADH1C, SCAMP1, SAXO6, GOT2, NARS1, DLST, NDUFAF7, MAP3K9, ORC3, LRRC75B, C8orf82, SPIRE2, BLOC1S6, DDX49, ACHE, ATP1B1, NOP10, BRI3, PCYT1A, G6PC3, NDUFC1, C3orf62,
MRPS18A, GPC2, SRP19, CCDC9B, ARHGEF18, CPLX1, ICE2, ZNF526, SIGLEC8, PRKAA1, NDUFAF5, TFIP11, MOGS, OCEL1, RGP1, KLHL11, CABLES2, MIPOL1, AKAP14, SOSTDC1, MPLKIP, TMEM106A, NDUFAB1, MOB2, DDX10,
TRAPPC4, IRS2, ABCA5, S100A1, PPL, CST3, DCUN1D5, RASSF6, CCDC110, STARD9, EDEM3, PARP2, VPS41, PTRH1, CCDC191, FBXO40, MTMR4, ZNF444, WARS1, MRS2, GIMAP1-GIMAP5, EEA1, PCM1, MRPL22, GEMIN7,
STBD1, SYNC, CCSER2, TEX264, RNF14, SLC60A2, NIPAL1, SYMPK, TM2D1, ZNF329, SLC28A1, HSDL1, WDR75, UBE2V2, MTA3, TGM1, PRIMPOL, CXCR3, DGLUCY, RAP1GAP2, OSTN, LCMT2, DEF6, ACTG2, PIGO,
FAABTP, RPA2, SPP1, MAPRE3, KLHL9, SUPT4H1, CLCA4, NPLOC4, KCNK6, GPR183, STAR, METTL16, INHBA, ACSM4, NUB1, CCDC42, SMIM7, HINT3, GPR68, SLC10A3, NOXRED1, CSTF1, OSBPL7, AK8, ABHD17A,
CYP4F2, NDUFA5, EZR, SLC25A45, TMX2, LRRC14B, ATP6V0B, SELENOI, RFT1, PIM2, VGLL1, ENPEP, SCRN2, MYOM2, GORAB, XPO6, FYTTD1, FCHSD1, PDHB, RPS8, ANKRD9, CCDC38, EIF3A

Low expression (402):
IL34, TRIB3, GNG12, FJX1, TRPV1, FAT4, TNFAIP2, RAG1, ADAM10, CST11, GNGT1, EDDM3B, NT5E, FOXD1, GASK1B, MED7, PLAC1, ULBP1, CRIP1, LHFPL2, ACVR2B, LSM6, PPEF2, PARD6B, BPIFB4,
SMTN, PRG2, SAA2-SAA4, CALHM5, TWF2, C1QTNF9B, ZNF786, SLTM, NXPH2, C1D, AP5M1, SRSF11, CD300E, PYGM, PSAPL1, CXCL13, PKP4, ZNF488, NFATC2IP, SSH2, FBXL6, LCN10, NR4A1, MANSC1, HPX,
CWC15, TGFB1I1, TOP2B, FGF4, SLC47A1, PKN2, TMEM248, MCM3, ADAM20, PRKCA, XIRP1, KDM6A, FZD2, CHRM4, TRPS1, ARHGEF25, AP4M1, CD80, XRCC2, BSPRY, OCIAD2, GABRB1, DDX5, WIPF1, ITGA11,
MTHFR, LMO1, FBLIM1, SH3BP5, ARHGAP30, ASPN, IL17B, LRRC45, C1S, COMMD3-BMI1, MANSC4, CRISP2, MYOD1, FREY1, ERCC8, OTUD6A, SEMA4D, PTH2R, SEC16A, SLFN5, DPT, ADGRD1, RFC4, MPZL2, TNFRSF19,
PNRC2, TAAR6, GATA2, PLEK2, NEURL2, ADCY6, CLSPN, TNFSF13, GJB2, PRKAR2B, DAB1, SGIP1, CD300LB, HNF4A, BHLHE40, NME3, FCER2, ARF3, GFPT2, ARPP21, ZCCHC9, FOS, PTBP1, TLR9, UNK,
RFX3, IGSF8, SH3RF3, SLC35A1, NOC2L, BCL2A1, C3AR1, ARNT, MOGAT2, CYP21A2, KLHL5, NTSR2, CASP7, CSF3R, ARHGEF7, REG3G, PER1, C9orf40, LAMA4, EIF4ENIF1, SLC9A5, ARSB, BNIP2, GTF3C5, ZSCAN20,
CCND1, RTN4RL1, PRR9, COL22A1, GSTO2, SEC63, IFT56, RNF183, RNF2, LRRC40, TENM4, HLF, RBM4B, POU4F3, PEX11A, GNB2, CAV1, AQP5, LPAR5, BNC1, DMBT1, SLCO6A1, SETD2, CCSER1, KRT7,
MMS19, ASB2, VKORC1, BMP4, GRIN1, ATF7, PDE4B, CD37, CD19, MPZL3, UQCRQ, NEMP1, PCDHA10, TMEM89, ADAM29, LRRC38, KLK12, MTARC2, FBXL19, FMO1, KEL, ETS2, PGM2, F2RL2, RAMP1,
HOXA4, PARP9, CCN3, RNF167, RUNX3, PCDHGA12, NECTIN2, CIMAP1A, ANKS4B, ATG9B, TFAP2D, IL13RA1, GTF2H1, VSIR, CREBZF, LCN2, DNASE2, TRPM1, IFI35, ZC3H12B, CD163, COMMD10, SLC35D4, DHX33, PSMB8,
UBTD2, PDE3B, HIC1, TTC14, ACKR2, BARHL2, ARHGAP19, COL25A1, DHFR, CRY2, SYNPO, RASSF7, TFAP2E, NPY1R, CDRT4, CCDC117, MYBPC2, RHBDF1, SUSD5, PLSCR1, SNAI3, HMGCS2, SLPI, SERPINB12, OR8H1,
TNRC6B, TLE3, MIXL1, AMZ1, BAHCC1, KCNB1, GGT1, CCL24, PRPF3, NCOR1, ZNF267, EPS8L2, ANXA13, ADAM12, SENP3, NR3C1, OR2T1, SLC49A4, XRCC4, GNAT2, TERB1, E2F3, HOOK1, BCL11A, PRR14,
MYBPH, IGFBPL1, KCNA5, FRAS1, SATB1, THAP1, SPATA24, SLCO2A1, CLDN7, HSF5, PCDHGA11, NLRP2, OSBPL3, SFXN2, CWH43, RAMP2, RELL1, SLC25A35, CREB5, CNTN3, EPCAM, DNTT, RLBP1, SRMS, MDK,
POGLUT2, MEIOC, WNT5A, RNASE13, GAS2L1, LANCL2, GALNT5, NTF3, RDH10, MIMS2, PRF1, FHL5, TRAK2, ABI1, AP3B1, NPFF, NOS3, C1QB, ASIC3, PCDHA11, PLEKHF1, UPF3B, ZFP3, MCM6, ERP27,
CCL5, TBC1D16, SLC6A6, CYYR1, SLC6A19, RAB8B, MTPN, RAD51AP1, GAP43, GALNT14, SURF6, CBY1, MARVELD1, SH3YL1, PRPH2, CDH11, PPP1R9A, CRTC2, GP6, UGT2B10, NPY, PROX1, TAF7L, TMEM144, COLEC12,
RXRG, TMEM240, CRTC3, ILF2, VIP, FAH, EXOSC2, LYSET, CLDN6, KCNJ6, RCN3, PLK5, P2RY12, ASB15, SAMSN1, CD86, LCN9, ZDHHC23, PDE9A, PDGFRA, CRABP2, RXFP3, ZC3H10, PCDHGA10, CLNK,
SCGB3A2, MMP14, LHX9, VANGL2, BPIFB3, DAGLA, MBL2, NAA16, OR13J1, MYOCD, CNOT6L, CCN5, ABCC9, RBM14, RNF186, TRPC4, ENOX1, UTP15, IGSF1, WASHC1, BMP2, DPEP2, CPNE5, SIRPA, ACTL9,
BTG4, DXO
